auriculocondylar syndrome 1
Homo sapiens, GenCC gene-disease validity submissions

Identifier: MONDO:0011234

Genes (1):
- GNAI3 (G protein subunit alpha i3): moderate (autosomal dominant, Ambry Genetics); moderate (autosomal dominant, Illumina) PMID:22560091 PMID:23315542; strong (autosomal dominant, Labcorp Genetics (formerly Invitae)) PMID:22560091 PMID:23315542; definitive (autosomal dominant, G2P) PMID:11102934; 1 more
